Organism: Homo sapiens
Source: miEAA, GO Annotations indirect mature

microRNAs (140):
hsa-miR-4257 hsa-miR-6801-5p hsa-miR-4778-5p hsa-miR-558 hsa-miR-302f hsa-miR-2467-3p hsa-miR-519b-3p hsa-miR-3160-3p hsa-miR-130a-3p hsa-miR-519c-3p hsa-miR-3612 hsa-miR-4652-3p hsa-miR-4766-5p hsa-miR-6499-3p hsa-miR-7977 hsa-miR-93-5p hsa-miR-6088 hsa-miR-4500 hsa-miR-9500 hsa-miR-513a-3p hsa-miR-6129 hsa-miR-3178 hsa-miR-4305 hsa-miR-6515-5p hsa-miR-196a-5p
hsa-miR-1249-5p hsa-miR-1468-3p hsa-miR-19b-3p hsa-miR-548f-5p hsa-miR-6863 hsa-miR-301b-3p hsa-let-7d-5p hsa-miR-30d-3p hsa-miR-5091 hsa-miR-516b-3p hsa-miR-548aw hsa-miR-3613-3p hsa-miR-132-3p hsa-miR-651-3p hsa-miR-4768-3p hsa-miR-5196-3p hsa-let-7b-5p hsa-miR-98-5p hsa-miR-548an hsa-miR-548l hsa-miR-6822-3p hsa-miR-3666 hsa-miR-17-5p hsa-miR-6511a-5p hsa-miR-1827
hsa-miR-1267 hsa-miR-4284 hsa-miR-377-5p hsa-miR-3155b hsa-miR-6760-5p hsa-miR-5739 hsa-miR-4786-5p hsa-miR-760 hsa-miR-383-3p hsa-miR-124-3p hsa-miR-4458 hsa-miR-650 hsa-miR-4770 hsa-let-7a-5p hsa-miR-20b-5p hsa-miR-15b-5p hsa-miR-519d-3p hsa-miR-196b-5p hsa-miR-4487 hsa-miR-769-3p hsa-miR-106b-5p hsa-let-7e-5p hsa-miR-6892-3p hsa-miR-33a-5p hsa-miR-143-3p
hsa-miR-6797-5p hsa-miR-4708-5p hsa-miR-548g-5p hsa-miR-6849-5p hsa-miR-30e-3p hsa-miR-6086 hsa-miR-548aj-5p hsa-miR-3942-3p hsa-miR-24-3p hsa-miR-3606-3p hsa-miR-8057 hsa-miR-4722-5p hsa-miR-1910-3p hsa-let-7c-5p hsa-miR-1228-3p hsa-miR-516a-3p hsa-miR-570-3p hsa-miR-519a-3p hsa-miR-3681-5p hsa-miR-6516-5p hsa-miR-454-3p hsa-miR-181a-5p hsa-miR-520g-3p hsa-miR-219b-3p hsa-miR-6130
hsa-miR-1236-3p hsa-miR-2276-5p hsa-miR-7847-3p hsa-miR-19a-3p hsa-miR-6133 hsa-miR-4466 hsa-miR-30a-3p hsa-miR-484 hsa-miR-6077 hsa-miR-4793-5p hsa-miR-342-3p hsa-miR-367-5p hsa-miR-675-5p hsa-miR-3140-5p hsa-miR-1247-3p hsa-miR-4295 hsa-miR-520h hsa-miR-513c-3p hsa-miR-20a-3p hsa-miR-3674 hsa-miR-130b-3p hsa-miR-218-5p hsa-let-7i-5p hsa-miR-4510 hsa-miR-6127
hsa-miR-7162-5p hsa-miR-106a-5p hsa-miR-455-3p hsa-miR-1250-3p hsa-miR-3155a hsa-miR-642a-5p hsa-miR-16-5p hsa-let-7g-5p hsa-miR-20a-5p hsa-miR-194-5p hsa-miR-526b-3p hsa-miR-301a-3p hsa-let-7f-5p hsa-miR-33b-5p hsa-miR-548x-5p

microRNA set: ATPase-coupled ion transmembrane transporter activity (GO:0042625)
